Organism: Homo sapiens
Source: Enrichr library Tabula Sapiens
Set type: marker genes of a cell type
Resource: https://tabula-sapiens-portal.ds.czbiohub.org/

Genes (100):
ACTA2 ACTG1 ADH1B ADIRF B2M BGN C11orf96 CALD1 CALM1 CD63 CLU COL1A2 CSRP1 CST3 DSTN EEF1A1 FLNA FN1 FTH1 FTL GAPDH HSPB1 IFITM3 IGFBP2 IGFBP7
ITGB1 LGALS1 LPP MAP1B MFGE8 MGP MT-ATP6 MT-CO1 MT-CO2 MT-CO3 MT-CYB MT-ND1 MT-ND2 MT-ND3 MT-ND4 MT2A MYH11 MYL6 MYL9 PALLD PPP1R14A PTMA RGS5 RPL11 RPL12
RPL13A RPL15 RPL18A RPL19 RPL21 RPL3 RPL30 RPL32 RPL34 RPL35A RPL36 RPL37 RPL37A RPL41 RPL5 RPL7A RPL8 RPL9 RPLP1 RPLP2 RPS11 RPS14 RPS16 RPS18 RPS19
RPS2 RPS23 RPS24 RPS27 RPS27A RPS3 RPS3A RPS4X RPS6 RPS8 S100A4 S100A6 SPARC SPARCL1 TAGLN TCEAL4 TIMP1 TMSB10 TMSB4X TPM1 TPM2 TPM4 TPT1 VCAN VIM

Gene list: Vasculature-smooth Muscle Cell
